Organism: Macaca mulatta
Source: Gene Ontology annotations
Aspect: biological process
Evidence codes: IEA electronic annotation

Genes annotated directly (2):
- CADPS (calcium dependent secretion activator): involved in, IEA
- CADPS2 (calcium dependent secretion activator 2): involved in, IEA

Further genes annotated to more specific terms (7):
SNAP25, STXBP1, STXBP2, STXBP3, UNC13A, UNC13B, UNC13C

GO term: dense core granule exocytosis
The secretion of molecules (e.g. neuropeptides, insulin-related peptides or neuromodulators such as serotonin and dopamine) contained within a membrane-bounced dense core granule by fusion of the granule with the plasma membrane of a cell in response to increased cytosolic calcium levels.
Identifier: GO:1990504
Synonyms: dense core vesicle exocytosis
Parent terms: is a calcium-ion regulated exocytosis; is a dense core granule localization; is a establishment of vesicle localization
Child terms with annotated genes: dense core granule priming (3); neuronal dense core vesicle exocytosis (4)
